RPI002 004820
Homo sapiens, miEAA, NPInter mature

microRNAs (6):
hsa-miR-136-3p, hsa-miR-181b-3p, hsa-miR-218-1-3p, hsa-miR-4262, hsa-miR-543, hsa-miR-6835-3p
